# P-TEFb complex

Organism: Nakaseomyces glabratus CBS 138
Source: Gene Ontology annotations
Aspect: cellular component
Evidence codes: IEA electronic annotation

A dimeric positive transcription elongation factor complex b that comprises a cyclin-dependent kinase containing the catalytic subunit, Cdk9, and a regulatory subunit, cyclin T.

Genes annotated directly (2):
- CAGL0I08349g: part of, IEA
- CAGL0M06875g: part of, IEA

Identifier: GO:0070691
Parent terms: is a cyclin/CDK positive transcription elongation factor complex
